Organism: Macaca mulatta
Source: Gene Ontology annotations
Aspect: molecular function
Evidence codes: IEA electronic annotation

Genes annotated directly (2):
- PTDSS1 (phosphatidylserine synthase 1): enables, IEA
- PTDSS2 (phosphatidylserine synthase 2): enables, IEA

GO term: L-serine-phosphatidylethanolamine phosphatidyltransferase activity
Catalysis of the reaction: L-1-phosphatidylethanolamine + L-serine = L-1-phosphatidylserine + ethanolamine.
Identifier: GO:0106245
Parent terms: is a phosphotransferase activity, for other substituted phosphate groups
